Fibrinogen deficiency congenital
Homo sapiens, Enrichr library Rare Diseases GeneRIF Gene Lists

Set type: genes associated with a disease
Resource: https://www.ncbi.nlm.nih.gov/gene/about-generif

Genes (12):
CPB2, F13A1, F13B, F2, FERMT3, FGA, FGB, FGG, PROC, SRSF1, TFPI, THBD
